# farmer's lung

Organism: Mus musculus
Source: Alliance of Genome Resources disease annotations
Evidence codes: IEA electronic annotation

An extrinsic allergic alveolitis which is induced by the inhalation of spores (Aspergillus sp and thermophilic actinomycetes) in dust from moldy hay or straw. It is characterized by sudden onset, fever, cough, expectoration, and breathlessness.

Associated genes (1):
- Tnf (tumor necrosis factor): implicated via orthology, IEA based on TNF (Hsa)

Identifier: DOID:14453
Synonyms: farmer's lungs; farmer lung; farmers lung
Parent terms: is a extrinsic allergic alveolitis; is a Agricultural Workers' Diseases
